# late endosome membrane (GO:0031902)

Organism: Caenorhabditis elegans
Source: WormEnrichr library Coexpression Predicted GO Cellular Component 2018
Set type: genes predicted for the term from their co-expression with genes already linked to it

Genes (60):
bra-1, cdl-1, copz-1, snr-3, hpl-1, kbp-2, mdt-18, dyrb-1, ceh-13, lsm-1, hlh-14, lsy-2, hmg-1.1, sms-2, tsp-21, vhl-1, lgg-1, pqn-53, lsm-3, hmg-1.2, adbp-1, snfc-5, bir-1, hel-1, pqn-21,
sld-5, gnrr-2, epg-9, apc-11, rnp-2, dpy-30, T07F10.3, R04A9.7, cks-1, top-1, rnp-3, rsp-6, taf-10, his-72, snr-1, rfc-3, cdc-14, exos-7, kin-10, mdt-10, mig-2, elof-1, F54E7.9, fox-1, W09G3.8,
lin-37, lido-9, ubc-16, rsp-4, nhj-1, rsp-2, sex-1, swan-2, htz-1, rpb-9
